Organism: Homo sapiens
Source: ChEA3 tissue library, circulatory
Content: genes co-expressed with the factor in samples of this tissue

Co-expressed genes (300):
EFCAB8, KIF1C, RP1-4G17.5, HES2, CTC-326K19.6, ZFP92, PLA2G4C, KRTAP5-2, NPFFR2, LMTK1, IL27RA, SLC4A11, SUMO2P17, PTGER4P2, CCNA1, CHRNA10, HGS, ATP6V1G1P2, RFLNA, SLC2A6, SLC9A5, EFNB1, PISD, UPF3AP3, ESX1,
BCL2L1, GMIP, FCHSD1, ARHGDIG, FSD1, ATP6V0A4, DBNDD1, CDK2AP2P1, INPP5J, TRAV22, HBQ1, HPCAL1, ELL3, CHST1, TG, SCAMP5, PSORS1C2, TH, GDF15, TEX13A, PLPPR3, LRRC66, EPHA2, NADK, SLC43A2,
TCAF2P1, TRIP10, ABC13-47488600E17.1, CERS1, RP11-186O14.7, ABCG4, SPTBN5, NEK4P2, RP11-1134I14.6, DNAAF19, TMEM74B, FOXD4L3, CDK2AP2P2, IFITM5, IGLV1-51, CBARP, SIN3B, SERPINE1, CLMB, PVRIG2P, LCN6, DNAJC5, RP11-298A10.1, IMPDH1P10, EPOP,
SMURF2P1, FCHO1, GNAT1, HSD17B1P1, SNAPC4, HOXB4, MGLL, KIF12, GP1BA, PDIA2, RP11-262H14.5, AC027612.4, VN1R38P, ARHGAP39, GOLGA8H, MCAM, GPR37, HYAL3, PARS2, PGAP6, HES7, SRRM5, DNASE1L1, POM121L2, AC096582.9,
SPMAP2L, TMEM54, KIFC2, PLCH2, OR5BA1P, DNASE1L2, CEL, CMTM1, TRIM46, CAPN10, CNN2P2, PVR, RFKP1, FAM131C, DHX34, RP11-137P24.5, ADGRG1, CTC-459F4.7, AP5Z1, AOC2, H2AB1, CEP164, SCRIB, RP11-934B9.3, OSGIN1,
GOLGA8K, ETNK2, TRMT1, ASPDH, GDF1, ITPR3, TSPEAR, PHC1P1, RHOC, PLCB2, REEP6, ANKRD63, CLXN, PPAN-P2RY11, ZGLP1, GPX1, NEURL4, URAHP, PCDH1, FOXA1, MON1A, C20orf173, RP11-263I1.1, ZNF79, FRS3,
RP11-54F2.1, RP11-599B13.6, CHRM4, KCNH3, TNFRSF10B, CARD10, TUT1, PRICKLE3, LRSAM1, BCAN, RHBDF2, FADS3, ZNF205, MGAT5B, C16orf96, ALOX12, LTB4R2, COL27A1, COL11A2, BCAR3, C11orf91, DUSP5P1, CCDC188, SNORC, P2RY2,
GRN, SLC29A4P1, RP11-585F1.8, TMEM102, PHOSPHO1, PWWP2B, FREY1, RP11-5P18.10, FAM90A1, BCAT2, PLCB3, RGS19, CUZD1, RP11-565P22.6, IQSEC3P1, SPACDR, TMCC2, CCDC183, TEPSIN, KIF28P, EPOR, GGA1, RP11-178C3.8, PLXNA2, AC007204.3,
KRTAP5-1, SPAAR, C17orf100, PHETA1, CYP2D8P, YAE1, ELMO3, TMC6, MICALL1, TUSC2, AC004951.5, RPL12P7, SULF2, PLEKHG5, GPR108, TSPY5P, MCRIP2P1, ST6GALNAC4, TRIM6-TRIM34, RP5-903E17.2, ELAC2, RP11-93O14.1, CDC34, KRT8P14, PCDHA2,
TSSK5P, ATP5MF-PTCD1, ULK3, GOLGA2P10, PGF, DUX4L50, SPATA20, KRT80, TPRN, PLEKHM1, RP11-45M22.4, TRBJ2-6, BRME1, SYNGR2, NPLOC4, TRIM51FP, FDXR, RBM38, CTD-2135J3.4, PCSK4, GNRHR2P1, OR1F1, CYTL1, TMIE, LMTK3,
EEF1DP4, ESS2, CRYBB3, VPS37D, TOP3B, ESM1, ZBTB42, AC073465.2, GBX2, C1orf35, MAGEB2, RP11-342M3.2, PAWRP1, DPH7, TLR9, ANKRD23, ZNF696, SRPX2, CFAP46, RP11-100G15.7, AC068134.10, RP11-182J1.14, SDCBP2, DUX4L9, PAOX,
RNF121, RGS11, HOXB6, SH2D3C, COL4A6, CADM3, ME3, RP11-290H9.2, FOXD4L6, ZNF598, RELL2, SNPH, TMEM86B, TBC1D3D, ESPNP, KRT8P42, NYAP1, RP13-395E19.2, OSBPL7, ELFN2, CCDC137, RP11-357G3.2, COL17A1, SAMD10, KB-1042C11.1

Transcription factor: FOXD4L4 (forkhead box D4 like 4)
